Gene set: propionate catabolic process (GO:0019543)
Species: Danio rerio
Database: FishEnrichr library GO Biological Process GeneRIF Predicted zscore
Set type: genes predicted for the term from their co-expression with genes already linked to it

Genes (66):
- snap25a (synaptosome associated protein 25a)
- vamp2 (vesicle-associated membrane protein 2)
- slc4a1b (solute carrier family 4 member 1b (Diego blood group))
- hipk2 (homeodomain interacting protein kinase 2)
- cacna1ab (calcium voltage-gated channel subunit alpha1 Ab)
- upk3b (uroplakin 3b)
- elavl4 (ELAV like RNA binding protein 4)
- clstn1 (calsyntenin 1)
- scn8aa (sodium channel, voltage gated, type VIII, alpha subunit a)
- hsp90aa1.2 (heat shock protein 90 alpha family class A member 1, tandem duplicate 2)
- appa (amyloid beta precursor protein a)
- lmx1bb (LIM homeobox transcription factor 1, beta b)
- cyp21a2 (cytochrome P450 family 21 subfamily A member 2)
- flot1a (flotillin 1a)
- asic1a (acid sensing ion channel subunit 1a)
- atp6v1aa (ATPase H+ transporting V1 subunit Aa)
- gabrb2a (gamma-aminobutyric acid type A receptor subunit beta2a)
- fez1 (fasciculation and elongation protein zeta 1 (zygin I))
- nrp1a (neuropilin 1a)
- pou4f2 (POU class 4 homeobox 2)
- slit2 (slit homolog 2 (Drosophila))
- pcdh15a (protocadherin-related 15a)
- kctd12.1 (potassium channel tetramerization domain containing 12, tandem duplicate 1)
- kif1b (kinesin family member 1B)
- diras1b (DIRAS family GTPase 1b)
- cdk5r1b (cyclin dependent kinase 5, regulatory subunit 1b (p35))
- hsp70.3 (heat shock cognate 70-kd protein, tandem duplicate 3)
- scube3 (signal peptide, CUB domain, EGF-like 3)
- slc8a4a (solute carrier family 8 member 4a)
- abcc5 (ATP binding cassette subfamily C member 5)
- per1b (period circadian clock 1b)
- stmn4 (stathmin-like 4)
- slc17a7a (solute carrier family 17 member 7a)
- neurod1 (neuronal differentiation 1)
- zic3 (zic family member 3 heterotaxy 1 (odd-paired homolog, Drosophila))
- nsfa (N-ethylmaleimide-sensitive factor a)
- msi2b (musashi RNA-binding protein 2b)
- spred2b (sprouty related EVH1 domain containing 2b)
- nr4a3 (nuclear receptor subfamily 4, group A, member 3)
- celf2 (cugbp, Elav-like family member 2)
- plxnb2b (plexin b2b)
- kif5aa (kinesin family member 5A, a)
- fat1a (FAT atypical cadherin 1a)
- foxl2a (forkhead box L2a)
- rac3b (Rac family small GTPase 3b)
- tcf7l2 (transcription factor 7 like 2)
- atp6v0cb (ATPase H+ transporting V0 subunit cb)
- ndr2 (nodal-related 2)
- diras1a (DIRAS family GTPase 1a)
- appb (amyloid beta precursor protein b)
- tgfb1a (transforming growth factor, beta 1a)
- atp6v1h (ATPase H+ transporting V1 subunit H)
- lmo4b (LIM domain only 4b)
- kidins220b (kinase D interacting substrate 220b)
- twsg1a (twisted gastrulation BMP signaling modulator 1a)
- npas4a (neuronal PAS domain protein 4a)
- lurap1 (leucine rich adaptor protein 1)
- sim1a (SIM bHLH transcription factor 1a)
- zic1 (zic family member 1 (odd-paired homolog, Drosophila))
- c1qtnf4 (C1q and TNF related 4)
- atp6v1b2b (ATPase H+ transporting V1 subunit B2b)
- ldb2a (LIM domain binding 2a)
- zic2a (zic family member 2 (odd-paired homolog, Drosophila), a)
- scube1 (signal peptide, CUB domain, EGF-like 1)
- plxna2 (plexin A2)
- cds2 (CDP-diacylglycerol synthase (phosphatidate cytidylyltransferase) 2)
